# spinal muscular atrophy with lower extremity predominant 2B

Organism: Xenopus tropicalis
Source: Alliance of Genome Resources disease annotations
Evidence codes: IEA electronic annotation

A spinal muscular atrophy with lower extremity predominance that is characterized by decreased fetal movements and are congenital contractures consistent with arthrogryposis multiplex congenita and that has material basis in heterozygous mutation in the BICD2 gene on chromosome 9q22.

Associated genes (1):
- bicd2 (bicaudal D homolog 2): implicated via orthology, IEA based on BICD2 (Hsa)

Identifier: DOID:0070350
Synonyms: SMALED2B; spinal muscular atrophy, lower extremity-predominant, 2B, autosomal dominant; spinal muscular atrophy, lower extremity-predominant, 2B, prenatal onset, autosomal dominant; spinal muscular atrophy with lower extremity predominance 2B; spinal muscular atrophy with predominant lower extremity 2B
Parent terms: is a spinal muscular atrophy with lower extremity predominant
